Relations of Homo sapiens SLC34A2 in curated interaction databases, through Pathway Commons

SLC34A2 interacts with AIG1 (IntAct/BioGRID) [PMID 32296183]; ATP11C (IntAct/BioGRID) [PMID 28514442, 33961781]; ATP6AP1 (BioGRID) [PMID 33961781]; ATP6V0A1 (IntAct/BioGRID) [PMID 28514442, 33961781]; ATP6V0A2 (IntAct/BioGRID) [PMID 28514442, 33961781]; ATP6V0C (BioGRID) [PMID 33961781]; ATP6V0D2 (BioGRID) [PMID 33961781]; C12orf43 (BioGRID) [PMID 33961781]; CACNA2D1 (IntAct/BioGRID) [PMID 28514442]; CD47 (BioGRID) [PMID 33961781]; CMSS1 (BioGRID) [PMID 33961781]; CYBRD1 (BioGRID) [PMID 33961781]; ENDOD1 (IntAct/BioGRID) [PMID 28514442, 33961781]; ERG28 (IntAct/BioGRID) [PMID 32296183]; FLOT1 (BioGRID) [PMID 33961781]; FLOT2 (BioGRID) [PMID 33961781]; FXYD6 (BioGRID) [PMID 32296183]; GUCA2A (IntAct/BioGRID) [PMID 32296183]; HSPA1A (HPRD) [PMID 15189447]; HSPA1B (HPRD) [PMID 15189447]; JAGN1 (IntAct/BioGRID) [PMID 32296183]; KRIT1 (IntAct/BioGRID) [PMID 28514442, 33961781]; LHFPL5 (IntAct/BioGRID) [PMID 32296183]; LINGO2 (IntAct/BioGRID) [PMID 28514442, 33961781]; LMTK2 (IntAct/BioGRID) [PMID 28514442, 33961781].
SLC34A2 interacts with LNPK (IntAct/BioGRID) [PMID 28514442]; MYADM (BioGRID) [PMID 33961781]; NUDCD1 (IntAct/BioGRID) [PMID 25036637]; PCDH10 (IntAct/BioGRID) [PMID 28514442, 33961781]; PLN (IntAct/BioGRID) [PMID 32296183]; PNLIPRP1 (IntAct/BioGRID) [PMID 32296183]; QRSL1 (BioGRID) [PMID 33961781]; RABL6 (BioGRID) [PMID 33961781]; RTP2 (IntAct/BioGRID) [PMID 32296183]; SLC30A3 (IntAct/BioGRID) [PMID 32296183]; SLC30A7 (IntAct/BioGRID) [PMID 28514442, 33961781]; SLC35A1 (IntAct/BioGRID) [PMID 32296183]; SLC39A7 (IntAct/BioGRID) [PMID 32296183]; STRIT1 (IntAct) [PMID 32296183]; STUB1 (HPRD) [PMID 15189447]; SYNGR2 (IntAct/BioGRID) [PMID 28514442, 33961781]; TEX264 (IntAct/BioGRID) [PMID 32296183]; TMEM128 (IntAct/BioGRID) [PMID 32296183]; TMEM239 (IntAct/BioGRID) [PMID 32296183]; TMEM42 (IntAct/BioGRID) [PMID 32296183]; TMEM63B (BioGRID) [PMID 33961781]; TRARG1 (BioGRID) [PMID 32296183]; TSPO2 (IntAct/BioGRID) [PMID 32296183]; ZDHHC18 (IntAct/BioGRID) [PMID 28514442, 33961781]; ZDHHC3 (BioGRID) [PMID 33961781].